Organism: Mus musculus
Source: Gene Ontology annotations
Aspect: biological process
Evidence codes: ISS sequence or structural similarity

Genes annotated directly (1):
- Slc25a17 (solute carrier family 25 (mitochondrial carrier, peroxisomal membrane protein), member 17): involved in, ISS

Further genes annotated to more specific terms (1):
Slc25a32

GO term: FAD transmembrane transport
The process in which flavin-adenine dinucleotide (FAD) is transported across a membrane. FAD forms the coenzyme of the prosthetic group of various flavoprotein oxidoreductase enzymes, in which it functions as an electron acceptor by being reversibly converted to its reduced form.
Identifier: GO:0035350
Synonyms: FAD membrane transport
Parent terms: is a FAD transport; is a nucleotide transmembrane transport
Child terms with annotated genes: mitochondrial FAD transmembrane transport (1)
